Organism: Homo sapiens
Source: Harmonizome dataset GeneRIF Biological Term Annotations
Set type: biological term
Association: gene-biological term associations from literature-supported statements describing functions of genes
Measurement: association by literature curation

Genes (19):
- LDLRAP1 (low density lipoprotein receptor adaptor protein 1)
- AQP2 (aquaporin 2)
- AVPR2 (arginine vasopressin receptor 2)
- DNM2 (dynamin 2)
- PPA2 (inorganic pyrophosphatase 2)
- TAC1 (tachykinin precursor 1)
- LAPTM4A (lysosomal protein transmembrane 4 alpha)
- MAPK3 (mitogen-activated protein kinase 3)
- RAB7A (RAB7A, member RAS oncogene family)
- ACKR3 (atypical chemokine receptor 3)
- RAB5A (RAB5A, member RAS oncogene family)
- AR (androgen receptor)
- CXCR4 (C-X-C motif chemokine receptor 4)
- HRH2 (histamine receptor H2)
- GSK3B (glycogen synthase kinase 3 beta)
- ACKR2 (atypical chemokine receptor 2)
- CXCL12 (C-X-C motif chemokine ligand 12)
- SLC22A2 (solute carrier family 22 member 2)
- OPRM1 (opioid receptor mu 1)

Gene set: endocytotic
